Gene set: preprophase band
Species: Homo sapiens
Database: Harmonizome dataset COMPARTMENTS Text-mining Protein Localization Evidence Scores
Description: A dense band of microtubules, 1-3 pm wide, that appears just beneath the cell membrane before the start of cell division in the cells of higher plants. It precedes the onset of prophase and then disappears as mitosis begins, yet it somehow determines the plane of orientation of the new cell plate forming in late telophase and marks the zone of the parental cell wall where fusion with the growing cell plate ultimately occurs. (Gene Ontology, GO_0009574)
Set type: cellular component
Association: protein-cellular component associations from automated text-mining of biomedical literature
Measurement: association by text-mining

Genes (27):
TUBGCP4, DCD, MAP3K4, KIN, TUBGCP2, CSAD, CLASP1, CCNB2, TTL, MAN1B1, CDK1, ADD1, FMN1, GZMM, PSMD4, KDELR1, MAP4, CSN3, RAN, CLIP1, TUBA1A, KIF11, H3-7, H3-3B, H3-3A,
CDK4, PTPA
